chitin biosynthetic process
Caenorhabditis elegans, Gene Ontology annotations

The chemical reactions and pathways resulting in the formation of chitin, a linear polysaccharide consisting of beta-(1->4)-linked N-acetyl-D-glucosamine residues.

Identifier: GO:0006031
Synonyms: beta-1,4-linked N-acetylglucosamine biosynthesis; beta-1,4-linked N-acetylglucosamine biosynthetic process; chitin anabolism; chitin biosynthesis; chitin formation; chitin synthesis
Parent terms: is a aminoglycan biosynthetic process; is a chitin metabolic process; is a glucosamine-containing compound biosynthetic process
Aspect: biological process
Evidence codes: IBA biological aspect of ancestor; IEA electronic annotation; IMP mutant phenotype

Genes annotated directly (3):
- chs-1 (Chitin synthase chs-1): involved in, IMP PMID:16098962; IMP (happens during egg activation) PMID:20971008; IBA; IEA
- chs-2 (Chitin synthase chs-2;chitin synthase): involved in, IMP (occurs in pharynx) PMID:16098962; IBA; IEA
- gna-2 (glucosamine-phosphate N-acetyltransferase): involved in, IMP (happens during egg activation) PMID:20971008
